leukotriene transport
Canis lupus familiaris, Gene Ontology annotations

The directed movement of leukotrienes into, out of or within a cell, or between cells, by means of some agent such as a transporter or pore. Leukotrienes are linear C20 endogenous metabolites of arachidonic acid (icosa-5,8,11,14-tetraenoic acid) containing a terminal carboxy function and four or more double bonds (three or more of which are conjugated) as well as other functional groups.

Identifier: GO:0071716
Parent terms: is a icosanoid transport
Aspect: biological process
Evidence codes: IEA electronic annotation; ISS sequence or structural similarity

Genes annotated directly (1):
- ABCC1 (ATP binding cassette subfamily C member 1): involved in, ISS

Genes annotated directly: involved in, IEA (5):
ABCC10, ABCC11, ABCC2, ABCC3, ABCC6
